Gene set: endocardium morphogenesis (GO:0003160)
Species: Danio rerio
Database: FishEnrichr library GO Biological Process GeneRIF Predicted zscore
Set type: genes predicted for the term from their co-expression with genes already linked to it

Genes (68):
- tp53bp2a (tumor protein p53 binding protein, 2a)
- aqp8a.1 (aquaporin 8a, tandem duplicate 1)
- rock2a (rho-associated, coiled-coil containing protein kinase 2a)
- akt2 (AKT serine/threonine kinase 2)
- piezo1 (piezo type mechanosensitive ion channel component 1 (Er blood group))
- cav1 (caveolin 1)
- zfpm1 (zinc finger protein, FOG family member 1)
- fam53b (family with sequence similarity 53 member B)
- mical2a (microtubule associated monooxygenase, calponin and LIM domain containing 2a)
- cdt1 (chromatin licensing and DNA replication factor 1)
- myo1cb (myosin Ic, paralog b)
- uhrf1 (ubiquitin-like with PHD and ring finger domains 1)
- runx1 (RUNX family transcription factor 1)
- mmp15a (matrix metallopeptidase 15a)
- pdgfrb (platelet-derived growth factor receptor, beta polypeptide)
- krt8 (keratin 8)
- prpf8 (pre-mRNA processing factor 8)
- tgfb3 (transforming growth factor, beta 3)
- itga5 (integrin subunit alpha 5)
- prdm5 (PR domain containing 5)
- ahr2 (aryl hydrocarbon receptor 2)
- cdh5 (cadherin 5)
- hspg2 (heparan sulfate proteoglycan 2)
- ctnna1 (catenin alpha 1)
- srgap2 (SLIT-ROBO Rho GTPase activating protein 2)
- sall4 (spalt-like transcription factor 4)
- bmp10 (bone morphogenetic protein 10)
- sulf1 (sulfatase 1)
- lpp (LIM domain containing preferred translocation partner in lipoma)
- rab11a (RAB11a, member RAS oncogene family)
- notch1b (notch receptor 1b)
- epas1b (endothelial PAS domain protein 1b)
- gata5 (GATA binding protein 5)
- cdc25b (cell division cycle 25B)
- ehd1b (EH domain containing 1b)
- heatr1 (HEAT repeat containing 1)
- il6st (interleukin 6 cytokine family signal transduce)
- plxnb2a.1 (plexin b2a, tandem duplicate 1)
- fermt2 (FERM domain containing kindlin 2)
- pard6gb (par-6 family cell polarity regulator gamma b)
- ctsk (cathepsin K)
- yap1 (Yes1 associated transcriptional regulator)
- ror2 (receptor tyrosine kinase-like orphan receptor 2)
- heg1 (heart development protein with EGF like domains 1)
- flt1 (fms related receptor tyrosine kinase 1)
- flna (filamin A, alpha (actin binding protein 280))
- anln (anillin, actin binding protein)
- lbx2 (ladybird homeobox 2)
- eng (endoglin)
- tpm4a (tropomyosin 4a)
- fzd2 (frizzled class receptor 2)
- ephb4b (eph receptor B4b)
- septin9a (septin 9a)
- ccdc80 (coiled-coil domain containing 80)
- msna (moesin a)
- rab8a (RAB8A, member RAS oncogene family)
- rhoua (ras homolog family member Ua)
- dusp6 (dual specificity phosphatase 6)
- ctnnb2 (catenin, beta 2)
- myh10 (myosin, heavy chain 10, non-muscle)
- igf2b (insulin like growth factor 2b)
- erbb2 (erb-b2 receptor tyrosine kinase 2)
- cdh1 (cadherin 1, type 1, E-cadherin (epithelial))
- ltbp3 (latent transforming growth factor beta binding protein 3)
- igfbp6b (insulin like growth factor binding protein 6b)
- wls (Wnt ligand secretion mediator)
- kdr (kinase insert domain receptor (a type III receptor tyrosine kinase))
- vclb (vinculin b)
